# Brain Neoplasms

Organism: Homo sapiens
Source: DisGeNET, curated associations
Class: Neoplastic Process

Associated genes (39):
- TP53 (tumor protein p53): score 0.70; UNIPROT; 0 papers
- ALK (ALK receptor tyrosine kinase): score 0.61; CGI, CTD; 1 papers
- BRAF (B-Raf proto-oncogene, serine/threonine kinase): score 0.50; CGI; 0 papers
- EGFR (epidermal growth factor receptor): score 0.50; CGI; 0 papers
- IDH1 (isocitrate dehydrogenase (NADP(+)) 1): score 0.50; CGI; 0 papers
- PTEN (phosphatase and tensin homolog): score 0.50; CGI; 0 papers
- CTNNB1 (catenin beta 1): score 0.48; CGI; 0 papers
- CDKN2A (cyclin dependent kinase inhibitor 2A): score 0.40; CTD; 2 papers
- MGMT (O-6-methylguanine-DNA methyltransferase): score 0.40; CTD; 1 papers
- VEGFA (vascular endothelial growth factor A): score 0.40; CTD; 1 papers
- CCND1 (cyclin D1): score 0.35; CTD; 2 papers
- CDK4 (cyclin dependent kinase 4): score 0.35; CTD; 1 papers
- SOX2 (SRY-box transcription factor 2): score 0.35; CTD; 1 papers
- IL2 (interleukin 2): score 0.34; CTD; 1 papers
- SPP1 (secreted phosphoprotein 1): score 0.34; CTD; 1 papers
- HRAS (HRas proto-oncogene, GTPase): score 0.33; CTD; 1 papers
- YAP1 (Yes1 associated transcriptional regulator): score 0.33; CTD; 1 papers
- PON1 (paraoxonase 1): score 0.32; CTD; 1 papers
- CYP2C9 (cytochrome P450 family 2 subfamily C member 9): score 0.31; CTD; 1 papers
- PCNA (proliferating cell nuclear antigen): score 0.31; CTD; 1 papers
- PTCH1 (patched 1): score 0.31; CTD; 1 papers
- RELA (RELA proto-oncogene, NF-kB subunit): score 0.31; CTD; 1 papers
- S100B (S100 calcium binding protein B): score 0.31; CTD; 1 papers
- SOD2 (superoxide dismutase 2): score 0.31; CTD; 1 papers
- TGM2 (transglutaminase 2): score 0.31; CTD; 1 papers
- SIRT1 (sirtuin 1): score 0.31; CTD; 1 papers
- DAPK1 (death associated protein kinase 1): score 0.30; CTD; 1 papers
- ITGB2 (integrin subunit beta 2): score 0.30; CTD; 1 papers
- SMO (smoothened, frizzled class receptor): score 0.30; CTD; 1 papers
- TGFBR2 (transforming growth factor beta receptor 2): score 0.30; CTD; 1 papers
- IQGAP1 (IQ motif containing GTPase activating protein 1): score 0.30; CTD; 1 papers
- IQGAP2 (IQ motif containing GTPase activating protein 2): score 0.30; CTD; 1 papers
- FJX1 (four-jointed box kinase 1): score 0.30; CTD; 1 papers
- EML4 (EMAP like 4): score 0.30; CTD; 1 papers
- DLL1 (delta like canonical Notch ligand 1): score 0.30; CTD; 1 papers
- DTX2 (deltex E3 ubiquitin ligase 2): score 0.30; CTD; 1 papers
- AMOT (angiomotin): score 0.30; CTD; 1 papers
- HES5 (hes family bHLH transcription factor 5): score 0.30; CTD; 1 papers
- NRARP (NOTCH regulated ankyrin repeat protein): score 0.30; CTD; 1 papers

UMLS: C0006118
